Kinase: PLK2 (polo like kinase 2)
Organism: Homo sapiens
Source: KEA3, prePPI library
Content: binding partners predicted by PrePPI

Interacting proteins (559):
TANC1, BTRC, TRAF5, SEPTIN7, ELP1, CTNNB1, GRB10, NEK9, EIF3B, CDK4, SHC1, LMTK1, YWHAZ, DYRK1A, FGD6, ATM, CHEK1, CCNF, BMPR1A, HNRNPA2B1, CAMK2G, MYLK2, RPS6KA1, KPNA5, EIF2AK2,
PPP5C, ANKRD49, RYK, TEX14, BMPR2, HSPA4, PRKAR1A, PPP2R2A, EZR, FZR1, ZDHHC17, KSR2, GRM1, ROR1, SYK, ACVR1B, PRKD1, TAF8, PRKAG1, SAR1B, MKNK1, PLS3, TTBK2, MPP3, PIM2,
DYRK1B, YWHAB, CDK2, CPAP, MKNK2, AKT1, FEM1C, SERPINA12, RAP1A, LRRK2, KIT, MAPK1, BTK, CSNK2A1, CAMKK1, TRIB1, MAP3K20, CAMK1, DUSP10, ADRB2, CSNK1G1, NPR1, HSP90AB1, B2M, PIM3,
RABL6, CCNB1, TAOK3, MYD88, INSR, MAPK6, PINK1, MAP3K7, PCNA, PRKACA, YWHAE, MAPRE3, ANKRD44, IRS1, PRKG1, PSMC5, UBC, PRKCB, NUAK2, MAP2K1, PRKY, ACVR2A, STK17B, POF1B, CDK15,
JAK3, TAB2, DDR1, PRKAR1B, GSK3B, RAP2C, PLEKHG5, DAPK3, DCAF13, MYLK, UBD, ABL1, TRAF4, SGK2, CSNK1G3, PRKAA1, CAMK4, MAPK14, CDK13, NFKBID, TAOK1, ANKRD54, TMEM9B, TRAF3IP2, GNAS,
HNRNPM, NFKBIB, CDKN2B, GJA1, BMX, SLK, ACVR1, PRKAA2, TRAF2, F2R, EPHA2, CDKN2A, IRAK4, MAPKAPK5, CD8A, UBE2I, SRPK2, MET, SDR9C7, PTK6, NFKB2, TANC2, CDC42BPG, MOK, SQSTM1,
TGFBR1, CSNK1D, TTBK1, FGFR4, TGFBR2, RPS6KA5, CDK1, MYO18A, FOXO1, PPP2CA, MAP4K4, PSMD10, UHMK1, ERN2, CASP8, CFLAR, ANKMY2, PKN1, CLTC, SUMO1, RPS6KC1, PLK1, RNF31, FADD, TRAF1,
NRBP1, YWHAG, ULK2, SMAD3, MARK2, TNF, TRIB3, C1orf226, MAPK11, CD44, MAP3K5, STK3, MOB1B, FYN, MAP3K1, PSMD4, TBK1, JAK1, ARRB2, CLK3, PPM1A, AR, RPS6KA2, ERBB4, STK25,
PRKAR2B, RAI14, SGK3, CSNK2A3, ILK, UBE2V1, RASA1, DCLK1, RTN4IP1, CHEK2, PDPK1, ANKRD34A, CSTF1, AURKA, MORF4L2, MAK, CAB39, CLK4, STAT1, CDK14, STK4, PIM1, GABPB1, HIPK3, RIPK3,
IL6ST, GRK2, CSNK2A2, PIK3R4, CASP10, TGM2, EPHB2, ECT2, HSPD1, TNK2, MAP3K9, FRK, LATS1, SLF1, ANKRD28, CDK16, APP, ITK, ABI1, SMC1A, RAF1, STK32C, CCNE1, TAOK2, YWHAQ,
PTPN11, NEK3, FLT1, IRAK1, MAP3K6, HSPA5, AGAP1, PRKACB, SOCS3, NOTCH2, MAP3K14, KALRN, EP300, CUL3, TNFRSF10B, GNAI2, PPP2R2B, KSR1, CDK6, ERBB3, SNRK, APC, MAP3K3, CDK8, CDK5,
PPP6C, PPP1CB, SPEG, GNB4, CSNK1G2, MAP3K2, NEK10, PRKAR2A, IL1A, SPTBN1, RHOA, CDK3, XPO1, ULK4, PPP1R2, SIK1, LPAR1, CASK, BRAF, NRK, PDGFRB, STK38L, ACVR2B, RPS6KA4, LCK,
CIB1, CDC23, SERPINB7, CDK9, NDFIP2, FKBP1A, KDR, CAMK2A, GRB2, EFEMP1, NLK, RAP1B, MAP2K3, EGFR, RPL27A, TNNI3K, IKBKE, CENPU, HIF1A, CXXC5, CPA4, CLK2, IRGQ, WNK3, MAST4,
ROCK1, TRAF6, DAPK2, CSNK1E, FGFR2, ANKRD34B, FN1, RIPK2, SORBS3, TFG, AGAP11, SBK2, MIB2, CDK5R1, PLK2, AURKC, ANKIB1, STK11, PRKD3, CDK11B, LIMK1, PHLDA3, MAPK15, AGAP5, MAP3K10,
ASB8, BCL3, SMC3, STK24, MAP2K5, STAT3, NFKB1, CCNA2, TLR3, DUSP4, CCNG1, MAPK12, YWHAH, HRAS, PPP1CA, PKN3, PTEN, SRC, TEC, CCDC12, PAK2, ASAP1, MAPK4, LRRK1, RNASE7,
NOTCH1, SGK1, CTSV, RET, NFKBIA, MAP4K3, DDR2, CHUK, NUAK1, F7, MAPK3, TBCK, RAC1, ATG16L1, RPS6KA3, YES1, MARK3, LITAF, STK32B, ANKRD50, EPHA6, AXL, DSTYK, PAK1, MIER1,
BOD1, NEK6, PABPC1, PSMC6, PHKG2, WLS, CSNK1A1, PRKD2, CDC42BPB, PRKCQ, PDPK2P, MAP3K21, RHOC, MAST3, CDC20B, PPP1R12A, BUB1, ABL2, ANKK1, IKBKB, TNFRSF1A, PPP1CC, MATK, KLK7, SUGP1,
MTOR, CTSZ, CCNK, KIDINS220, RPS6KB1, MYC, PKM, PRKCI, MAPRE1, TEK, PRKCA, CAMK1D, NEK8, HDAC1, REL, LYN, UNK, ERBB2, PSMC4, G3BP2, ANKRD10, BAG3, MAP4K1, THBS1, AURKB,
SRPK1, SNCA, VRK3, GNB1, CDC27, EML4, SIK2, CNKSR3, CDK18, MAPK8, VCP, EEF1A2, CCND1, EIF5B, ITPR1, MFN1, PHIP, GNA13, KPNA1, MAPKAPK2, MAST2, IRAK2, CRK, SOX2, RIPK1,
LIMK2, MALT1, ATP2C1, PDGFRA, PSMD1, HSP90AA1, DYRK3, HIPK2, THRAP3, PELI1, FGFR1, GNAL, NEK7, PRKX, CDC16, MAP3K8, IGF1R, ANKS6, RELA, DLGAP4, ANKRD37, CCNA1, ESR1, SCYL2, ACVR1C,
MAP3K11, PAK4, FLNA, CAMK2D, NFKBIZ, DAPK1, EEF1D, SERPINA1, MRAS, AKT2, GRK5, BCL10, CIT, LENG1, SOCS1, PRKCE, CDK5R2, ABTB2, CAMKK2, PRKCZ, LATS2, ZAP70, PCGF5, MAP4K5, RPTOR,
GIT2, NDFIP1, FER, MSN, DNTTIP1, LGALS1, STK38, JAK2, ASB7, PRKCD, FXR1, STK17A, CCND3, GOLT1B, CCNT1, PRKCH, PPP2CB, NEDD4, PAK3, PTK2B, CCNG2, MAST1, PSMD2, MDM2, MAP3K4,
DYRK2, PLK3, CCNB2, SIK3, SFN, HBEGF, CCND2, OXSR1, ZDHHC13
